Organism: Rattus norvegicus
Source: miEAA, miRWalk GO mature

microRNAs (3):
- rno-miR-1-3p
- rno-miR-206-3p
- rno-miR-320-3p

microRNA set: GO0090201 negative regulation of release of cytochrome c from mitochondria
